CDC5L (cell division cycle 5 like)
Homo sapiens, TransmiR v3, ChIP-seq

Level 1: binding at a predicted promoter (6):
hsa-mir-4477a, hsa-mir-6077, hsa-mir-5087, hsa-mir-12136, hsa-mir-12114, hsa-mir-8089

Level 2: binding at a promoter supported by high-throughput data (1):
hsa-mir-6866
